# GO0033365 protein localization to organelle

Organism: Homo sapiens
Source: miEAA, miRWalk GO mature

microRNAs (21):
- hsa-miR-218-5p
- hsa-miR-92a-3p
- hsa-miR-148b-3p
- hsa-miR-20a-5p
- hsa-miR-122-5p
- hsa-miR-425-5p
- hsa-miR-484
- hsa-miR-16-5p
- hsa-miR-30a-5p
- hsa-miR-18a-3p
- hsa-let-7e-5p
- hsa-miR-1-3p
- hsa-miR-335-5p
- hsa-miR-192-5p
- hsa-miR-615-3p
- hsa-miR-182-5p
- hsa-miR-124-3p
- hsa-miR-186-5p
- hsa-miR-744-5p
- hsa-miR-10b-5p
- hsa-miR-877-3p
